GO term: UDP-4-amino-4-deoxy-L-arabinose formyltransferase activity
Species: Pseudomonas aeruginosa PAO1
Database: Gene Ontology annotations
Description: Catalysis of the reaction: 10-formyltetrahydrofolate + UDP-4-amino-4-deoxy-beta-L-arabinopyranose = 5,6,7,8-tetrahydrofolate + UDP-4-deoxy-4-formamido-beta-L-arabinopyranose.
Identifier: GO:0099619
Synonyms: 10-formyltetrahydrofolate:UDP-4-amino-4-deoxy-beta-L-arabinose N-formyltransferase activity; ArnAFT activity; UDP-L-Ara4N formyltransferase activity
Parent terms: is a hydroxymethyl-, formyl- and related transferase activity
Aspect: molecular function
Evidence codes: IEA electronic annotation

Genes annotated directly (1):
- arnA (bifunctional UDP-glucuronic acid decarboxylase/UDP-4-amino-4-deoxy-L-arabinose formyltransferase): enables, IEA
